GO term: aryl-alcohol dehydrogenase (NADP+) activity
Species: Bos taurus
Database: Gene Ontology annotations
Description: Catalysis of the reaction: an aromatic alcohol + NADP+ = an aromatic aldehyde + NADPH.
Identifier: GO:0047681
Parent terms: is a oxidoreductase activity, acting on the CH-OH group of donors, NAD or NADP as acceptor
Aspect: molecular function
Evidence codes: IEA electronic annotation

Genes annotated directly (2):
- AKR1A1 (aldo-keto reductase family 1 member A1): enables, IEA
- AKR1B1 (aldo-keto reductase family 1, member B1 (aldose reductase)): enables, IEA
